# ZNF486 human tf ARCHS4 coexpression

Organism: Homo sapiens
Source: Enrichr library ARCHS4 TFs Coexp
Set type: genes whose expression correlates most with the named gene across public RNA-seq samples
Resource: http://amp.pharm.mssm.edu/archs4

Genes (299):
ABHD18, ABRAXAS1, AC008072.1, AC016712.1, AC073065.3, AC110926.4, AC156455.2, ACBD7, ACOT11, ACOXL, ADAMTSL3, ADGRD2, AEBP2, AFG2A, AGO3, AKR1B15, AL049794.1, AL365202.1, ALG11, ALG14, AMD1P4, ANKRD10, ANKRD20A19P, AP006285.1, AP006285.2,
AP4S1, ARHGAP28, ASB18, ASB3, ASPA, BAG4, BCAS4, BNIP3P17, BNIP3P28, C12orf60, C1orf167, C2orf81, C2orf92, C4orf36, C5AR2, CA5A, CA5B, CABP4, CATIP, CCDC122, CCDC150, CCDC169, CCDC38, CCDC90B, CCNB3P1,
CEACAM19, CEACAM22P, CFAP69, CFAP92, CFAP97D1, CHEK2, CHST6, CLDN19, CLLU1, CRYBB2P1, CSNK1A1, CTB-134H23.3, CTC-281F24.3, CTD-2301A4.3, CTD-2311M21.2, CTD-2554C21.2, CTSV, CYP46A1, DAPK2, DDX50P1, DELEC1, DNMT3A, DYNAP, EEF1DP1, EFCAB11,
EFCAB12, EFCAB3, EFCAB6, EIF4E, EXPH5, F2RL3, FADS6, FAM221A, FAM228B, FBXO48, FGF4, FLVCR1, FOXL2NB, GAB4, GALR1, GET1P1, GLB1L3, GTF2IP7, GTF2IRD2, GYG2P1, HCAR1, HELB, HLA-L, HTN1, HTRA4,
HYAL4, HYKK, INO80C, INTU, IPO5P1, IZUMO2, KB-1980E6.2, KCNV1, KIF6, KIR3DX1, KLF8, LCLAT1, LDHAL6CP, LHFPL5, LINC02898, LLPH, LRRC37A7P, LRRC74B, LSM12, LYPD5, MCF2L2, MDM4, MDS2, MKRN9P, MMS22L,
MORF4L1, MORN3, MPLKIP, MPV17L, MRPL42, MRPS17P1, NANOG, NLRP7, NME6, NMNAT1, NPAP1, NPFFR1, NUBPL, NUGGC, NXNL2, NYAP2, OLA1P3, OPRM1, OR7D2, ORC4, ORC6, OTUD6A, P2RX5-TAX1BP3, PAAF1, PAN3,
PCDHA10, PCDHA4, PCDHA9, PCDHB1, PCDHGA6, PCDHGA8, PDCD6IPP2, PDE4C, PGBD4, PKD1L2, POU5F2, PPP5D1P, PRDM14, PRDM5, PSPN, PTBP2, PTCHD1, RAD51D, RGPD5, RO60, RP11-111M22.2, RP11-153M7.3, RP11-169L17.3, RP11-266L9.1, RP11-286N22.8,
RP11-2I17.1, RP11-307A17.2, RP11-386I23.1, RP11-428G5.7, RP11-44F14.1, RP11-453N18.1, RP11-455G16.1, RP11-460G11.2, RP11-480I12.9, RP11-484L7.2, RP11-566K19.12, RP11-586D19.1, RP11-646I6.3, RP11-730A19.5, RP11-749H20.3, RP11-74M13.4, RP11-849H4.2, RP3-449O17.1, RP4-635E18.9, RP5-1000K24.2, RPS4XP5, SALL4, SAR1A, SBNO1, SEPTIN14,
SKA1, SKIL, SLC14A2, SLC22A25, SLC25A16, SLC26A8, SLC30A2, SLC30A7, SLC35E3, SLC36A2, SLC5A5, SLC60A2, SLFN12L, SLIRP-OT1, SMAD2, SPATA6L, STPG1, STRN3, SUZ12P1, SYAP1, TAF8, TBL1XR1, TCEANC2, TCF23, TLL2,
TMC7, TMEM105, TMEM116, TMEM170A, TMEM192, TMEM212, TMEM213, TMEM41B, TMPRSS11BNL, TOR1AIP2, TPTE2P2, TRAPPC3L, TRIM59, TRIM73, TSLIG3C, TVP23C, UBE2Q2P2, UQCRHL, USHBP1, VSIG10, WDPCP, XKR9, XPNPEP3, YWHAQP5, ZBTB25,
ZBTB8B, ZDHHC15, ZFP42, ZNF100, ZNF101, ZNF121, ZNF141, ZNF268, ZNF273, ZNF286A, ZNF333, ZNF347, ZNF382, ZNF426, ZNF43, ZNF470, ZNF471, ZNF506, ZNF525, ZNF562, ZNF567, ZNF587, ZNF626, ZNF66, ZNF665,
ZNF674, ZNF675, ZNF681, ZNF713, ZNF714, ZNF716, ZNF726, ZNF729, ZNF730, ZNF738, ZNF766, ZNF785, ZNF788P, ZNF793, ZNF8, ZNF813, ZNF814, ZNF826P, ZNF844, ZNF891, ZNF90, ZNF969P, ZNF99, ZYG11A
